Organism: Homo sapiens
Source: ChEA3 tissue library, urinary
Content: genes co-expressed with the factor in samples of this tissue

Co-expressed genes (300):
TMF1, ZNF718, ZNF518A, PTEN, RP11-815J4.6, AC092835.2, TMEM260, RP11-353N4.5, RP11-495P10.10, KIF27, ZFP90, CH17-385C13.2, RPL23AP34, EIF2AK3, FGF10, CTTNBP2NL, GHRL, RP11-553K23.2, ZNF512, ROCK1, KCNJ13, CH17-478G19.2, SEPTIN7P6, FAM91A3P, PDXDC2P,
ALG1L2, BMS1P4, SEC22B, RP5-1173I20.1, RNF2, TAOK1, C3orf86P, CSNK1G1, AC007283.4, DCP1A, MOSMO, PLGLB1, ZRANB1, RP11-340E6.1, STON1-GTF2A1L, AC007875.2, ZNF267, PARGP1, PPIEL, RP11-274B21.13, PFN1P8, ADAM20P1, CEP164P1, TAS2R12P, NFATC3,
RP11-1223D19.1, BP-2189O9.2, CCDC150P1, CIBAR1, ZNF154, YTHDF3, RRN3P2, RP11-574E24.3, ANKRD20A17P, RP11-458D21.5, PLGLB2, RP3-370M22.8, IFT70B, RPL23AP11, RPS21P4, RP11-295P9.13, KLRA1P, UHRF2P1, NBPF1, RP11-848G14.2, GJA9, RP13-33H18.1, GS1-114I9.3, RSU1P3, PIK3R6,
UBE2L2, OR2C3, INHCAP, GPR79P, CDC14A, RP11-303G3.6, HMGN2P35, SEPTIN14P19, PFN1P4, RP11-529H20.3, BMS1P2, AC093642.5, CTC-295J13.3, RP3-465N24.5, CTD-2207L17.1, LRRC77P, LRRC37BP1, NKAPP1, RP11-98L12.2, LINC00674, SRD5A2, CC2D2B, ACYP2, AL365273.1, SMG1P6,
OR52H2P, ZNF550, RFPL1, ANOS2P, TRGV2, DEFB109B, RP11-74C1.2, PPP1R2, MGAM2, RP11-453E17.3, GANC, CERS6, ENPP7P1, RP11-55J15.2, PARP4P3, TSSK1B, TPTE2P6, RP11-382B18.5, UBE2L4, MRPL35P3, STRIP1, OR7E13P, ANTXRLP1, PDE4DIPP4, AC016582.2,
RP11-402G3.5, TRBV27, EIF4ENIF1, EHBP1, MATN1, OR7E12P, RP11-506K19.1, METTL15, PPP1R2P1, RP11-43F13.1, RP11-643G16.4, PFN1P6, AC007272.3, CTD-2313N18.7, RP11-403I13.4, RP11-402G3.3, OSGEPL1, RP11-33B1.1, LGALS9DP, KIZ, AC005779.2, GNRHR, DEFB109A, FAM238A, IDSP1,
GCSHP3, TRGV1, RP11-236F9.2, RP11-885B4.2, AC131097.4, ZNF137P, RP11-756A22.7, SIGLEC22P, RP11-84A14.6, HSFY2, RP11-403I13.9, BLID, XX-CR54.1, RP11-697N18.3, SPTLC1P1, GOLGA8M, DEFB109D, RPSAP41, RP11-472I20.5, RPL23AP53, HCG22, H3P4, RP11-404P21.9, RP11-508N22.9, HTR2A,
RP11-403P17.5, PFN1P3, FOXN3, AF011889.5, RP11-231C14.6, TAF1, TEX21P, RP11-123K3.4, RPL23AP1, RP11-252A24.2, ARSLP1, LINC03124, VDAC1P8, RP11-77K12.5, RP11-496H1.1, ZNF699, IFITM4P, ULK4P2, RP1-37E16.12, C3orf38, RP11-266K4.1, BMS1P21, RP11-1221G12.2, CR848007.2, RP11-15H20.8,
ZNF705EP, SSPN, KHDRBS2, CCDC192, SUGT1, OR5BK1P, HMGN2P28, RP11-301M17.1, PKD1L3, HCG27, PHF24, RP11-672F9.1, FMO2, CTD-2285G11.1, AMY1B, ZNF883, RP11-211G3.2, RP4-614O4.11, NT5C1B, SETMAR, RP11-23J9.7, SHISA6, RP11-474N8.9, ZC3H6, ZBTB32,
ATE1OSP, AC129778.2, RP11-505K9.4, RP11-15B24.3, RP11-586K12.13, RP11-369J21.13, SYNJ2BP-COX16, RP11-12A20.11, SLC30A5, AP002884.2, SUGT1P3, GLUD1P2, PGBD4P3, ZNF705A, GOLM2, RPL23AP18, RP5-937E21.8, HMGB1P35, DNAJC27, RP11-529I21.2, R3HDM2, AC243587.1, HMGN2P5, SMAD1, RP11-407P15.1,
PABPC5, AC023908.1, EEF1DP7, DUSP19, LCORL, AC130709.1, CASP8AP2, MIPEPP3, BMS1P7, CTXN2, BMS1P3, FAM187B2P, XX-FW81066F1.2, CCDC180, RP11-795F19.5, MYOT, DNAJB13, MTERF1, HMBOX1, MISFA, TEX12, PTMAP4, ZFP92, AC018804.6, RNASE3,
MBL1P, DTWD1, SPDYE1, RPS4XP16, RP11-1223D19.2, RP4-777O23.3, MOB1A, ZNF322, CSPG4P13, DENND6A, RPS10P2, RP11-727A23.8, FBXL13, ZC3H12B, CTD-2666L21.1, CHRNB2, RP11-113D6.10, SMURF2P1, RP1-302G2.5, SPDYE18, RP13-512J5.1, LRRC7, USP3, MRPS31P4, SRP54-AS1

Transcription factor: CREB1 (cAMP responsive element binding protein 1)
